Organism: Homo sapiens
Source: miEAA, miRWalk GO mature

microRNAs (21):
hsa-let-7a-5p hsa-miR-148b-3p hsa-miR-17-5p hsa-miR-30a-3p hsa-miR-155-5p hsa-miR-126-3p hsa-miR-92a-3p hsa-miR-18a-5p hsa-miR-125b-5p hsa-let-7d-5p hsa-miR-26b-5p hsa-miR-125a-5p hsa-miR-98-5p hsa-miR-30a-5p hsa-miR-20a-5p hsa-miR-200a-3p hsa-miR-132-3p hsa-miR-19a-3p hsa-let-7b-5p hsa-miR-196a-5p hsa-miR-1-3p

microRNA set: GO0002544 chronic inflammatory response
